Isolated growth hormone deficiency type 2
Homo sapiens, Enrichr library Rare Diseases AutoRIF ARCHS4 Predictions

Set type: genes associated with a disease
Resource: https://amp.pharm.mssm.edu/geneshot/

Genes (200):
MMP2, SH3PXD2B, TRAM2, RHBDF1, COL6A2, COPZ2, ZC3H7B, LIMA1, SELENON, DVL3, ACTN4, TEAD1, CCN2, NID1, LAMP1, TIMP2, COL5A1, JCAD, NIBAN2, MYH9, FKBP10, ERGIC1, COL12A1, EVC, ANKRD52,
LOXL2, CAVIN1, CKAP4, LRP1, PDGFRB, PTK7, ITGB5, COL5A2, KANK2, LAMB2, CHPF2, ANO6, MYO1C, NFATC4, PLOD3, CYTH3, NUCB1, NOTCH2, TMEM184B, PLXNB2, GAS6, ATP2B4, CTHRC1, EHD2, COL6A3,
PODN, FN1, TRIO, PXDN, TWIST2, EFEMP2, SERPINE2, TAGLN, FKBP9, HEG1, NFE2L1, TPM4, LOX, MRC2, ZDHHC5, ADAM33, PXDC1, PARVA, PAMR1, LZTS2, RECK, PLOD1, SPARC, POFUT2, EMILIN1,
MOGS, LASP1, SH3PXD2A, GREM1, ISLR, CNOT12, LTBP2, SURF4, FBLN2, INPPL1, ATRN, BMP1, ITGA11, HDLBP, FNDC3B, H6PD, FLNA, ACTN1, ADAMTS2, VEGFC, GALNT2, CD248, MYLK, MFGE8, SDF4,
ITGB1, CALU, MRGPRF, CEMIP, GPC1, SNX33, FBN1, PCOLCE, PRRX1, GANAB, PCDHGA12, CDC42BPB, CLIC4, CRIM1, CYB5R3, SLC12A4, TNS3, COL1A1, MXRA7, DAG1, IGFBP6, FBLN1, OSMR, LTBP1, ARHGAP35,
C1S, ARHGEF17, C1R, GPR107, ADGRA2, LAMA4, LAMB1, VASN, IGFBP4, SEC24D, DDR2, SLIT3, RAD23B, STC2, NOMO2, SHC1, P4HB, TLN1, HTRA1, MYOF, LOXL1, SCARF2, MXRA8, CHPF, CD151,
LMNA, SLC39A7, DAB2, MARVELD1, FBLN5, CRTAP, CDH11, B3GNT9, THBS2, EPAS1, EXT1, NEK7, WNT5B, RCN3, RRBP1, AFAP1, TFE3, ITGBL1, COL16A1, SEC61A1, NOMO1, SLC4A2, FRMD6, NAGLU, FSTL1,
TAOK2, LRP10, COL6A1, P3H3, ABL1, NDST1, ANGPTL2, TSPAN9, KIRREL1, MMP14, GNG12, CALD1, CD81, SH3BP4, CCDC80, SERPINH1, RAB11FIP5, COL1A2, CREB3L1, MYL9, CLMP, SSC5D, SYDE1, PRRX2, LAMC1
